Organism: Homo sapiens
Source: Enrichr library lncHUB lncRNA Co-Expression
Set type: genes whose expression correlates most with the named gene across public RNA-seq samples
Resource: https://amp.pharm.mssm.edu/lnchub/

Genes (100):
FAH, CLYBL, GATD3B, COPZ2, USP17L19, F10, AMDHD2, USP17L13, CYP2C9, DHRS1, RAB17, ADH6, USP17L12, OR6K6, NUDT18, RSPH9, USP17L25, PXMP2, USP17L20, TAS2R16, CEMP1, RETREG3, NPB, OR10C1, OR8U3,
USP17L18, C8A, IFNA4, MGMT, MAT1A, ACAA1, PTGES3L-AARSD1, YBEY, CYP4F12, DHRS4L2, SLC27A5, CYP27A1, UNC5CL, GAMT, HINT2, MRGPRG, OR4X1, TEX30, TLCD4-RWDD3, ACBD4, RDH16, USP17L26, C16orf86, NMNAT1, OR8B12,
ETFB, TACO1, MPND, SPACA1, ABCG8, FARS2, OR1S2, HAO1, FAHD2A, GALK1, LITAFD, MUL1, NAGLU, OR13C8, DLEC1, USP17L5, PCYT2, USP17L24, STPG1, OR5W2, USP17L23, OR2AJ1, USP17L30, MRM3, ITIH4,
GATD3, USP17L27, DHRS4, USP17L29, AARSD1, HMGCL, OR5AR1, USP17L28, CHMP6, UPB1, USP17L22, OR1S1, SLC66A2, F7, ABHD14B, GPATCH3, OR14J1, HSPB2-C11orf52, MRPL27, USP17L11, NR1I3, USP17L21, IQCF2, OR10AG1, FMO4

Gene list: LINC00555
